# IL-7 signaling

Organism: Homo sapiens
Source: INOH, ConsensusPathDB

Genes (185):
ACVR1, ACVR1B, ACVR2A, ACVR2B, ACVRL1, AKT1, AKT2, AKT3, ALK, AMHR2, ARAF, BAD, BMPR1A, BMPR1B, BMPR2, BRAF, BTK, BUB1B-PAK6, CAMK2A, CAMK2B, CAMK2D, CAMK2G, CCNH, CDC7, CDK1,
CDK2, CDK3, CDK4, CDK5, CDK6, CDK7, CDK8, CDK9, CHUK, CSK, CSNK1A1, CSNK1D, CSNK1E, CSNK1G1, CSNK1G2, CSNK1G3, EGFR, FGFR1, FGFR2, FGFR3, FGFR4, FLT1, FLT4, FYN, GFRA1,
GRK2, GRK3, GRK4, GRK5, GRK6, GRK7, GSK3A, GSK3B, IGF1R, IKBKB, IKBKE, IKBKG, IL2RG, IL7, IL7R, INSR, IRAK1, IRAK2, IRAK4, ITK, JAK1, JAK2, JAK3, KDR, KIT,
LCK, LTK, MAP2K1, MAP2K2, MAP2K3, MAP2K4, MAP2K5, MAP2K6, MAP2K7, MAP3K1, MAP3K10, MAP3K11, MAP3K12, MAP3K13, MAP3K14, MAP3K2, MAP3K21, MAP3K3, MAP3K5, MAP3K7, MAP3K8, MAP3K9, MAP4K2, MAP4K3, MAPK1,
MAPK10, MAPK11, MAPK12, MAPK13, MAPK14, MAPK3, MAPK7, MAPK8, MAPK9, MAPKAPK2, MAPKAPK3, MAPKAPK5, MET, MKNK1, MNAT1, MOS, MTOR, NGFR, NLK, NTRK1, PAK1, PAK2, PAK4, PAK5, PAK6,
PDGFRA, PDGFRB, PDPK1, PIK3CA, PIK3CB, PIK3CD, PIK3R1, PIK3R2, PLK1, PLK3, PRKAA1, PRKAA2, PRKAB1, PRKAB2, PRKACA, PRKACB, PRKACG, PRKAG1, PRKAG2, PRKAG3, PRKAR1A, PRKAR1B, PRKAR2A, PRKAR2B, PRKCA,
PRKCB, PRKCD, PRKCE, PRKCG, PRKCH, PRKCI, PRKCQ, PRKCZ, PRKG1, PRKG2, PTK2, PTK2B, RAF1, RIPK1, RIPK2, RIPK3, RPS6KA1, RPS6KA2, RPS6KA3, RPS6KA6, RPS6KB1, RPS6KB2, RYK, SRC, STAT5A,
STAT5B, SYK, TEC, TGFBR1, TGFBR2, TPTEP2-CSNK1E, TYK2, WEE1, YWHAQ, ZAP70
